Organism: Homo sapiens
Source: Harmonizome dataset GO Biological Process Annotations 2023
Set type: biological process
Association: gene-biological process associations from curated gene annotations
Measurement: association by literature curation

Genes (131):
- ABTB3 (ankyrin repeat and BTB domain containing 3)
- ACVR1 (activin A receptor type 1)
- ACVR1B (activin A receptor type 1B)
- ACVR1C (activin A receptor type 1C)
- ACVR2A (activin A receptor type 2A)
- ACVR2B (activin A receptor type 2B)
- ACVRL1 (activin A receptor like type 1)
- ADAM9 (ADAM metallopeptidase domain 9)
- AMH (anti-Mullerian hormone)
- AMHR2 (anti-Mullerian hormone receptor type 2)
- APLP2 (amyloid beta precursor like protein 2)
- APOA1 (apolipoprotein A1)
- APPL1 (adaptor protein, phosphotyrosine interacting with PH domain and leucine zipper 1)
- ARRB2 (arrestin beta 2)
- ATOH8 (atonal bHLH transcription factor 8)
- BAMBI (BMP and activin membrane bound inhibitor)
- BMP10 (bone morphogenetic protein 10)
- BMP15 (bone morphogenetic protein 15)
- BMP2 (bone morphogenetic protein 2)
- BMP3 (bone morphogenetic protein 3)
- BMP4 (bone morphogenetic protein 4)
- BMP5 (bone morphogenetic protein 5)
- BMP6 (bone morphogenetic protein 6)
- BMP7 (bone morphogenetic protein 7)
- BMP8A (bone morphogenetic protein 8a)
- BMP8B (bone morphogenetic protein 8b)
- BMPR1A (bone morphogenetic protein receptor type 1A)
- BMPR1B (bone morphogenetic protein receptor type 1B)
- BMPR2 (bone morphogenetic protein receptor type 2)
- CDH5 (cadherin 5)
- CITED1 (Cbp/p300 interacting transactivator with ED-rich tail 1)
- CLDN5 (claudin 5)
- COL1A2 (collagen type I alpha 2 chain)
- COL3A1 (collagen type III alpha 1 chain)
- DDX5 (DEAD-box helicase 5)
- DLX5 (distal-less homeobox 5)
- EID2 (EP300 interacting inhibitor of differentiation 2)
- ENG (endoglin)
- FERMT2 (FERM domain containing kindlin 2)
- FKBP1A (FKBP prolyl isomerase 1A)
- FNTA (farnesyltransferase, CAAX box, subunit alpha)
- FOS (Fos proto-oncogene, AP-1 transcription factor subunit)
- FOXH1 (forkhead box H1)
- FSHB (follicle stimulating hormone subunit beta)
- FURIN (furin, paired basic amino acid cleaving enzyme)
- GARS1 (glycyl-tRNA synthetase 1)
- GCNT2 (glucosaminyl (N-acetyl) transferase 2 (I blood group))
- GDF1 (growth differentiation factor 1)
- GDF10 (growth differentiation factor 10)
- GDF11 (growth differentiation factor 11)
- GDF15 (growth differentiation factor 15)
- GDF2 (growth differentiation factor 2)
- GDF3 (growth differentiation factor 3)
- GDF5 (growth differentiation factor 5)
- GDF6 (growth differentiation factor 6)
- GDF7 (growth differentiation factor 7)
- GDF9 (growth differentiation factor 9)
- GPI (glucose-6-phosphate isomerase)
- HFE (homeostatic iron regulator)
- HIPK2 (homeodomain interacting protein kinase 2)
- HIVEP1 (HIVEP zinc finger 1)
- HJV (hemojuvelin BMP co-receptor)
- HPGD (15-hydroxyprostaglandin dehydrogenase)
- ID1 (inhibitor of DNA binding 1)
- INHA (inhibin subunit alpha)
- INHBA (inhibin subunit beta A)
- INHBB (inhibin subunit beta B)
- INHBC (inhibin subunit beta C)
- INHBE (inhibin subunit beta E)
- ITGB1 (integrin subunit beta 1)
- ITGB5 (integrin subunit beta 5)
- JUN (Jun proto-oncogene, AP-1 transcription factor subunit)
- LEFTY1 (left-right determination factor 1)
- LEFTY2 (left-right determination factor 2)
- LPXN (leupaxin)
- LRRC32 (leucine rich repeat containing 32)
- LTBP2 (latent transforming growth factor beta binding protein 2)
- MAGI2 (membrane associated guanylate kinase, WW and PDZ domain containing 2)
- MAP3K7 (mitogen-activated protein kinase kinase kinase 7)
- MAPK3 (mitogen-activated protein kinase 3)
- MEGF8 (multiple EGF like domains 8)
- MSTN (myostatin)
- NODAL (nodal growth differentiation factor)
- NRROS (negative regulator of reactive oxygen species)
- NUP93 (nucleoporin 93)
- PDCD4 (programmed cell death 4)
- PPARG (peroxisome proliferator activated receptor gamma)
- PSG4 (pregnancy specific beta-1-glycoprotein 4)
- PTK2 (protein tyrosine kinase 2)
- PTPRK (protein tyrosine phosphatase receptor type K)
- PXN (paxillin)
- RGMA (repulsive guidance molecule BMP co-receptor a)
- RGMB (repulsive guidance molecule BMP co-receptor b)
- RNF111 (ring finger protein 111)
- RUNX2 (RUNX family transcription factor 2)
- SACK1G (scaffolding CK1 anchoring protein G)
- SCX (scleraxis bHLH transcription factor)
- SIRT1 (sirtuin 1)
- SKI (SKI proto-oncogene)
- SLC39A5 (solute carrier family 39 member 5)
- SMAD2 (SMAD family member 2)
- SMAD3 (SMAD family member 3)
- SMAD4 (SMAD family member 4)
- SMAD5 (SMAD family member 5)
- SMAD6 (SMAD family member 6)
- SMAD7 (SMAD family member 7)
- SMAD9 (SMAD family member 9)
- SMURF1 (SMAD specific E3 ubiquitin protein ligase 1)
- SMURF2 (SMAD specific E3 ubiquitin protein ligase 2)
- SRC (SRC proto-oncogene, non-receptor tyrosine kinase)
- STAT3 (signal transducer and activator of transcription 3)
- STUB1 (STIP1 homology and U-box containing protein 1)
- TGFB1 (transforming growth factor beta 1)
- TGFB1I1 (transforming growth factor beta 1 induced transcript 1)
- TGFB2 (transforming growth factor beta 2)
- TGFB3 (transforming growth factor beta 3)
- TGFBR1 (transforming growth factor beta receptor 1)
- TGFBR2 (transforming growth factor beta receptor 2)
- TGFBR3 (transforming growth factor beta receptor 3)
- TGFBRAP1 (transforming growth factor beta receptor associated protein 1)
- TMEM100 (transmembrane protein 100)
- TWSG1 (twisted gastrulation BMP signaling modulator 1)
- USP15 (ubiquitin specific peptidase 15)
- USP9X (ubiquitin specific peptidase 9 X-linked)
- USP9Y (ubiquitin specific peptidase 9 Y-linked)
- WFIKKN1 (WAP, follistatin/kazal, immunoglobulin, kunitz and netrin domain containing 1)
- WFIKKN2 (WAP, follistatin/kazal, immunoglobulin, kunitz and netrin domain containing 2)
- ZFYVE9 (zinc finger FYVE-type containing 9)
- ZMIZ1 (zinc finger MIZ-type containing 1)
- ZMIZ2 (zinc finger MIZ-type containing 2)
- ZYX (zyxin)

Set: transmembrane receptor protein serine/threonine kinase signaling pathway
A series of molecular signals initiated by the binding of an extracellular ligand to a receptor on the surface of the target cell where the receptor possesses serine/threonine kinase activity, and ending with regulation of a downstream cellular process, e.g. transcription. (Gene Ontology, GO_0007178)
Link: http://amigo.geneontology.org/amigo/term/GO_0007178
